cysteine-type peptidase activity (GO:0008234)
Danio rerio, FishEnrichr library GO Molecular Function 2018

Set type: genes annotated to a Gene Ontology molecular function

Genes (54):
atg4a, atg4b, blmh, casp23, caspa, caspb, caspbl, cts12, ctsba, ctsbb, ctsc, ctsf, ctsh, ctsk, ctsl, ctsla, ctslb, ctsll, ctso, ctss1, ctss2, ctsz, espl1, lgmn, LOC100005129,
LOC100005266, LOC100333521, rce1a, rce1b, si:dkey-183k8, si:dkey-228a15, si:dkey-239j18, si:dkey-267n13, si:dkey-269i1, si:dkey-26g8, tinagl1, usp12a, usp13, usp16, usp18, usp20, usp25, usp28, usp30, usp33, usp37, usp40, usp47, usp7, zgc:103438,
zgc:110239, zgc:123103, zgc:174153, zgc:174855
